Compound: MEVASTATIN
Species: Homo sapiens
Database: DGIdb

Targets (4):
- AR (androgen receptor): DTC
- HMGCR (3-hydroxy-3-methylglutaryl-CoA reductase): inhibitor; GuideToPharmacology
- IDH1 (isocitrate dehydrogenase (NADP(+)) 1): DTC
- NPSR1 (neuropeptide S receptor 1): DTC
